Organism: Sus scrofa
Source: Gene Ontology annotations
Aspect: biological process
Evidence codes: IBA biological aspect of ancestor; IEA electronic annotation

Genes annotated directly (2):
- GMFG (glia maturation factor gamma): involved in, IEA
- GMFB (glia maturation factor beta): involved in, IEA; IBA

GO term: actin filament debranching
An actin filament severing process that results in the removal of actin filament branches specifically at the branch points.
Identifier: GO:0071846
Parent terms: is a actin filament severing
